Relations of Homo sapiens C17orf99 in curated interaction databases, through Pathway Commons

C17orf99 interacts with RIGI (BioGRID) [PMID 32513696].